# Anterior Horn Cell Disease

Organism: Homo sapiens
Source: Harmonizome dataset DisGeNET Gene-Disease Associations
Set type: disease
Association: gene-disease associations curated from genetic association studies
Measurement: genetic association by data aggregation from genome-wide association and other genetic association studies

Genes (8):
PNPLA6, VRK1, GLE1, SMN1, IGHMBP2, PRDX3, SOD1, VIM

Link: https://www.disgenet.org/browser/0/1/0/C0154681
